Organism: Mus musculus
Source: Gene Ontology annotations
Aspect: biological process
Evidence codes: IBA biological aspect of ancestor; IEA electronic annotation; ISO sequence orthology; ISS sequence or structural similarity

Genes annotated directly (3):
- Arhgap21 (Rho GTPase activating protein 21): involved in, ISO
- Tbccd1 (TBCC domain containing 1): involved in, ISS; IBA; IEA; ISO
- Uvrag (UV radiation resistance associated gene): involved in, IEA; ISO

GO term: maintenance of Golgi location
Any process in which the Golgi is maintained in a specific location within a cell and prevented from moving elsewhere.
Identifier: GO:0051684
Synonyms: maintenance of Golgi apparatus localization; maintenance of Golgi body localization
Parent terms: is a Golgi localization; is a maintenance of organelle location
